Hoxc5 (homeobox C5)
Mus musculus, RegNetwork

Targets (3):
- Pbx1 (pre B cell leukemia homeobox 1)
- Pbx3 (pre B cell leukemia homeobox 3)
- Polr2i (polymerase (RNA) II (DNA directed) polypeptide I)
